GO term: termination of RNA polymerase II transcription, poly(A)-coupled
Species: Drosophila melanogaster
Database: Gene Ontology annotations
Description: An RNA polymerase II transcription termination process in which cleavage and polyadenylylation of the mRNA 3' end are coupled to transcription termination.
Identifier: GO:0030846
Parent terms: is a termination of RNA polymerase II transcription
Aspect: biological process
Evidence codes: IBA biological aspect of ancestor

Genes annotated directly (1):
- Pcf11 (Pcf11 cleavage and polyadenylation factor subunit): involved in, IBA
